Organism: Danio rerio
Source: ZFIN single-gene phenotypes, by affected structure or process
Aspect: zebrafish anatomy

Genes whose perturbation gives this phenotype (15):
- pitpnc1a (phosphatidylinositol transfer protein cytoplasmic 1a): (increased amount) pitpnc1a<u506/u506> (AB/TL) ZDB-PUB-180809-7
- atp13a2 (ATPase cation transporting 13A2): (dopaminergic neuron decreased amount) atp13a2<nii1/nii1> ZDB-PUB-200613-9
- phox2a (paired like homeobox 2A): (neuron absent) phox2a<m811/m811> ZDB-PUB-991129-3; (lacks parts or has fewer parts of type neuron) phox2a<m811/m811> ZDB-PUB-991129-3; (neuron absent) phox2a<m812/m812> ZDB-PUB-991129-3; 4 more
- tfap2a (transcription factor AP-2 alpha): (adrenergic neuron absent) tfap2a<m819/m819> (AB/TL) ZDB-PUB-091221-28; (adrenergic neuron absent) WT + MO3-tfap2a ZDB-PUB-091221-28
- pitx3 (paired-like homeodomain 3): (has fewer parts of type dopaminergic neuron) WT + MO1-pitx3 ZDB-PUB-071210-17
- npy (neuropeptide Y): (noradrenergic neuron increased amount) npy<ct811/ct811> (AB/TL) ZDB-PUB-171212-4
- med12 (mediator complex subunit 12): (lacks parts or has fewer parts of type neuron) med12<m807/m807> ZDB-PUB-990416-2; (has fewer parts of type norepinephrine secreting cell) med12<m807/m807> ZDB-PUB-061108-27; (absent) med12<y82/y82> ZDB-PUB-180314-2
- pla2g6 (phospholipase A2, group VI (cytosolic, calcium-independent)): (decreased amount) TL + MO1-pla2g6 + MO4-tp53 ZDB-PUB-180119-5
- hrh3 (histamine receptor H3): (calcium ion transport into cytosol increased occurrence) hrh3<uol1/uol1>; jf4Tg ZDB-PUB-200804-2
- pax2a (paired box 2a): (absent) pax2a<tu29a/tu29a> ZDB-PUB-991129-3
- fezf2 (FEZ family zinc finger 2): (lacks parts or has fewer parts of type neuron) fezf2<m808/m808> ZDB-PUB-990416-2
- ints1 (integrator complex subunit 1): (increased amount) ints1<tlv13/tlv13> ZDB-PUB-240828-5; (increased amount) ints1<tlv14/tlv14> ZDB-PUB-240828-5
- pink1 (PTEN induced kinase 1): (noradrenergic neuron decreased amount) pink1<zf1035/zf1035> ZDB-PUB-170908-2
- fgf8a (fibroblast growth factor 8a): (absent) fgf8a<ti282a/ti282a> ZDB-PUB-991129-3; (aplastic) fgf8a<ti282a/ti282a> ZDB-PUB-081031-1; (neuron decreased amount) fgf8a<ti282a/ti282a> ZDB-PUB-030602-5
- mib1 (MIB E3 ubiquitin protein ligase 1): (decreased amount) mib1<hi904Tg/hi904Tg> ZDB-PUB-101018-27

Phenotype: locus coeruleus
The locus coeruleus is a widely projecting isthmal noradrenergic nucleus. It consists of between three and ten neurons, most of which have multiple, bilaterally projecting axons.
Identifier: ZFA:0000539
Synonyms: loci coeruleus
Parent terms: is a hindbrain nucleus; part of medulla oblongata
